# spermatogenic failure 98

Organism: Xenopus laevis
Source: Alliance of Genome Resources disease annotations
Evidence codes: IEA electronic annotation

A spermatogenic failure characterized by male infertility due to multiple morphologic abnormalities of the flagella or nonobstructive azoospermia that has material basis in homozygous or compound heterozygous mutation in the CFAP54 gene on chromosome 12q23.

Associated genes (1):
- cfap54.L (cilia and flagella associated protein 54 L homeolog): implicated via orthology, IEA based on CFAP54 (Hsa)

Identifier: DOID:0070727
Synonyms: SPGF98
Parent terms: is a autosomal recessive disease; is a spermatogenic failure
